Organism: Homo sapiens
Source: Harmonizome dataset GeneSigDB Published Gene Signatures
Set type: PubMedID
Association: gene-PubMedID associations by PubMedID of publication reporting gene signature
Measurement: association by data aggregation

Genes (72):
- BACH2 (BACH transcriptional regulator 2)
- BCL11A (BCL11 transcription factor A)
- BCOR (BCL6 corepressor)
- BMI1 (BMI1 proto-oncogene, polycomb ring finger)
- BTG2 (BTG anti-proliferation factor 2)
- C3AR1 (complement C3a receptor 1)
- CAPG (capping actin protein, gelsolin like)
- CCND2 (cyclin D2)
- CCND3 (cyclin D3)
- CEBPB (CCAAT enhancer binding protein beta)
- CORO1A (coronin 1A)
- CRIP2 (cysteine rich protein 2)
- E2F2 (E2F transcription factor 2)
- EPS15 (epidermal growth factor receptor pathway substrate 15)
- ETS1 (ETS proto-oncogene 1, transcription factor)
- FLI1 (Fli-1 proto-oncogene, ETS transcription factor)
- FOS (Fos proto-oncogene, AP-1 transcription factor subunit)
- GFI1 (growth factor independent 1 transcriptional repressor)
- GNA12 (G protein subunit alpha 12)
- HCK (HCK proto-oncogene, Src family tyrosine kinase)
- HES1 (hes family bHLH transcription factor 1)
- HHEX (hematopoietically expressed homeobox)
- HMGA1 (high mobility group AT-hook 1)
- HOXA7 (homeobox A7)
- HRAS (HRas proto-oncogene, GTPase)
- HSP90B1 (heat shock protein 90 beta family member 1)
- IFI30 (IFI30 lysosomal thiol reductase)
- IFNGR2 (interferon gamma receptor 2)
- IL17RB (interleukin 17 receptor B)
- IL2RG (interleukin 2 receptor subunit gamma)
- IL4R (interleukin 4 receptor)
- IL6ST (interleukin 6 cytokine family signal transducer)
- IRAG2 (inositol 1,4,5-triphosphate receptor associated 2)
- IRS2 (insulin receptor substrate 2)
- KIT (KIT proto-oncogene, receptor tyrosine kinase)
- KLF3 (KLF transcription factor 3)
- KLHL3 (kelch like family member 3)
- LEF1 (lymphoid enhancer binding factor 1)
- LMO2 (LIM domain only 2)
- MAP4K2 (mitogen-activated protein kinase kinase kinase kinase 2)
- MAPKBP1 (mitogen-activated protein kinase binding protein 1)
- MAPRE2 (microtubule associated protein RP/EB family member 2)
- MECOM (MDS1 and EVI1 complex locus)
- MEF2C (myocyte enhancer factor 2C)
- MEF2D (myocyte enhancer factor 2D)
- MEIS1 (Meis homeobox 1)
- MYB (MYB proto-oncogene, transcription factor)
- MYC (MYC proto-oncogene, bHLH transcription factor)
- NF1 (neurofibromin 1)
- NFATC1 (nuclear factor of activated T cells 1)
- NFKB2 (nuclear factor kappa B subunit 2)
- NOTCH1 (notch receptor 1)
- NOTCH2 (notch receptor 2)
- PARVB (parvin beta)
- PAX5 (paired box 5)
- PIM1 (Pim-1 proto-oncogene, serine/threonine kinase)
- PKIG (cAMP-dependent protein kinase inhibitor gamma)
- PRDM1 (PR/SET domain 1)
- PTP4A3 (protein tyrosine phosphatase 4A3)
- PTPRE (protein tyrosine phosphatase receptor type E)
- PXN (paxillin)
- RASGRP1 (RAS guanyl releasing protein 1)
- SLC38A2 (solute carrier family 38 member 2)
- SNAI1 (snail family transcriptional repressor 1)
- SOX4 (SRY-box transcription factor 4)
- ST13 (ST13 Hsp70 interacting protein)
- STAT5A (signal transducer and activator of transcription 5A)
- STAT5B (signal transducer and activator of transcription 5B)
- SWAP70 (switching B cell complex subunit SWAP70)
- USP3 (ubiquitin specific peptidase 3)
- ZEB2 (zinc finger E-box binding homeobox 2)
- ZFP36 (ZFP36 zinc finger CCCH-type)

Set: 16423987-SuppTable3d
Study: PMID:16423987
Link: http://genesigdb.org/genesigdb/signaturedetail.jsp?signatureId=16423987-SuppTable3d
